GO0015693 magnesium ion transport
Rattus norvegicus, miEAA, miRWalk GO mature

microRNAs (1):
rno-miR-1-3p
